GO term: gamma DNA polymerase complex
Species: Caenorhabditis elegans
Database: Gene Ontology annotations
Description: A DNA polymerase complex consisting of a large subunit, responsible for the catalytic activities, and a small accessory subunit. Functions in the replication and repair of mitochondrial DNA.
Identifier: GO:0005760
Parent terms: is a DNA polymerase complex; is a mitochondrial protein-containing complex; part of mitochondrial matrix
Aspect: cellular component
Evidence codes: IBA biological aspect of ancestor; IEA electronic annotation

Genes annotated directly (1):
- polg-1 (DNA-directed DNA polymerase): part of, IEA; IBA
